Organism: Homo sapiens
Source: Harmonizome dataset CTD Gene-Disease Associations
Set type: disease
Association: gene-disease associations by manual literature curation
Measurement: association by literature curation

Genes (4):
- ITPKC (inositol-trisphosphate 3-kinase C)
- BLK (BLK proto-oncogene, Src family tyrosine kinase)
- CD40 (CD40 molecule)
- FCGR2A (Fc gamma receptor IIa)

Gene set: Mucocutaneous Lymph Node Syndrome
A lymphadenitis characterized by swelling of cervical lymph nodes in infants and young children and inflammation of medium-sized blood vessels located_in body, has_symptom fever, has_symptom congestion of ocular conjunctivae, has_symptom reddening of lips, has_symptom reddening of oral cavity, has_symptom protuberance of tongue papillae and has_symptom edema of extremities. (Human Disease Ontology, DOID_13378)
Link: http://ctdbase.org/detail.go?type=disease&acc=MESH:D009080
